LAMP5+ CARM1P1+ Layer 3 Glutamatergic Neuron CL0000679
Homo sapiens, Enrichr library Azimuth Cell Types 2021

Set type: marker genes of a cell type
Resource: https://azimuth.hubmapconsortium.org/

Genes (10):
PLXDC2, SV2C, BMPR1B, MOXD1, LAMP5, SYT2, SLC38A11, FMN1, RYR2, CARM1LP
